Organism: Macaca mulatta
Source: Gene Ontology annotations
Aspect: cellular component
Evidence codes: IEA electronic annotation

Genes annotated directly (3):
- MAD2L1 (mitotic arrest deficient 2 like 1): part of, IEA
- A0A1D5QZV0: part of, IEA
- MAD1L1 (mitotic arrest deficient 1 like 1): part of, IEA

GO term: mitotic spindle assembly checkpoint MAD1-MAD2 complex
A protein complex involved in the assembly of the mitotic checkpoint complex that in turn inhibits the anaphase promoting complex/cyclosome (APC/C). The MAD1 dimer recruits the open form of MAD2 (O-MAD2) turning it into the closed form (C-MAD2) upon binding. C-MAD2 inhibits CDC20, a member of the APC/C, upon release from the MAD1-MAD2 complex.
Identifier: GO:1990728
Synonyms: MAD1-MAD2 complex
Parent terms: is a protein-containing complex; part of cytoplasm
